microRNA set: lactate dehydrogenase activity (GO:0004457)
Species: Mus musculus
Database: miEAA, GO Annotations indirect mature

microRNAs (5):
mmu-miR-19b-3p, mmu-miR-24-3p, mmu-miR-301b-3p, mmu-miR-34b-3p, mmu-miR-449a-3p
